Gene list: tethered spinal cord syndrome
Species: Homo sapiens
Database: Harmonizome dataset DISEASES Text-mining Gene-Disease Association Evidence Scores
Description: OMIM mapping confirmed by DO. [LS]. (Human Disease Ontology, DOID_1089)
Set type: disease
Association: gene-disease associations from automated text-mining of biomedical literature
Measurement: association by text-mining

Genes (20):
ITFG1, NKX2-8, CASK, MNX1, CHST14, CYS1, HOXA1, PEPD, NCOA1, HSF4, APOLD1, HMGA2, CAMP, ATP12A, ATP4A, FGFR2, CST3, AFP, IMMT, ACHE
